Relations of Homo sapiens CNPY2 in curated interaction databases, through Pathway Commons

CNPY2 interacts with ADRA2C (IntAct/BioGRID) [PMID 32296183]; APP (BioGRID) [PMID 21832049]; AXL (IntAct/BioGRID) [PMID 35384245]; BAG1 (BioGRID) [PMID 34428256]; CALR3 (BioGRID) [PMID 34079125]; CALU (BioGRID) [PMID 34079125]; COL1A1 (IntAct) [PMID 26848503]; COL2A1 (IntAct/BioGRID) [PMID 28514442, 33961781]; CTC1 (IntAct/BioGRID) [PMID 28514442, 33961781]; CTSB (BioGRID) [PMID 34709727]; CTSS (BioGRID) [PMID 34709727]; DLG3 (IntAct/BioGRID) [PMID 28514442, 33961781]; DNAJC3 (BioGRID) [PMID 33957083]; DPP4 (BioGRID) [PMID 34709727]; E2F1 (BIND) [PMID 12808131]; E2F4 (BioGRID) [PMID 35253629]; EPHA10 (IntAct/BioGRID) [PMID 35384245]; FAM234A (BioGRID) [PMID 33961781]; FBXL4 (IntAct/BioGRID) [PMID 28514442, 33961781]; GBA1 (BioGRID) [PMID 33961781]; GNB1L (IntAct/BioGRID) [PMID 28514442, 33961781]; HSP90B1 (IntAct/BioGRID) [PMID 30021884]; HSPA5 (BioGRID) [PMID 33957083]; IKBKE (IntAct) [PMID 17353931]; KIF22 (IntAct/BioGRID) [PMID 28514442, 33961781].
CNPY2 interacts with LRRC59 (BioGRID) [PMID 34079125]; MAP1S (BioGRID) [PMID 26344197]; MAP3K7 (IntAct/BioGRID) [PMID 32707033]; MAX (BIND) [PMID 12808131]; MYC (BIND) [PMID 12808131]; MYLIP (IntAct/BioGRID/HPRD) [PMID 12826659, 29707137]; MYLK4 (IntAct/BioGRID) [PMID 32707033]; NUP35 (BioGRID) [PMID 32344865]; PDIA4 (BioGRID) [PMID 34079125]; PDIA5 (IntAct/BioGRID) [PMID 28514442, 33961781]; PINX1 (IntAct) [PMID 17353931]; RBIS (BioGRID) [PMID 35831314]; RIGI (BioGRID) [PMID 32513696]; RIPK4 (IntAct/BioGRID) [PMID 32707033]; SEC61B (BioGRID) [PMID 34079125]; SLC25A17 (HPRD) [PMID 12826659]; STN1 (IntAct/BioGRID) [PMID 28514442, 33961781]; SYNE3 (BioGRID) [PMID 34079125]; TAF1 (BIND) [PMID 12808131]; TCTN1 (IntAct/BioGRID) [PMID 26638075]; TFRC (BioGRID) [PMID 34709727]; TGOLN2 (BioGRID) [PMID 35696571]; TMEM106B (BioGRID) [PMID 33545068]; TNIK (IntAct) [PMID 17353931]; TRIM24 (IntAct/BioGRID) [PMID 24981860].
CNPY2 interacts with TRIM25 (BioGRID) [PMID 29117863]; TRIM28 (IntAct/BioGRID) [PMID 30021884]; TRIM67 (BioGRID) [PMID 36215168]; UBE2D1 (BioGRID) [PMID 29707137]; VAPA (BioGRID) [PMID 34079125]; VWA1 (IntAct/BioGRID) [PMID 28514442, 33961781]; WDR45B (IntAct/BioGRID) [PMID 28514442, 33961781]; ZRANB1 (BioGRID) [PMID 35944360].